GO term: unmethylated CpG binding
Species: Sus scrofa
Database: Gene Ontology annotations
Description: Binding to uan nmethylated CpG motif. Unmethylated CpG dinucleotides are often associated with gene promoters.
Identifier: GO:0045322
Parent terms: is a sequence-specific DNA binding
Aspect: molecular function
Evidence codes: IEA electronic annotation; ISS sequence or structural similarity

Genes annotated directly (1):
- TLR9 (toll like receptor 9): enables, ISS; IEA

Genes annotated directly: enables, IEA (5):
KMT2A, KMT2B, MBD1, TLR7, TLR8
